# UUUGUGG

Organism: Gallus gallus
Source: miEAA, miRBase Seed family mature

microRNAs (1):
- gga-miR-7474-3p
